Set: RNA polymerase
Organism: Caenorhabditis elegans
Source: WormEnrichr library KEGG 2019
Set type: genes taking part in a curated pathway

Genes (25):
- ama-1 (DNA-directed RNA polymerase II subunit RPB1)
- let-611 (DNA-directed RNA polymerase III subunit RPC3)
- rpac-19 (putative DNA-directed RNA polymerases I and III subunit RPAC2)
- rpac-40 (DNA-directed RNA polymerases I and III subunit RPAC1)
- rpb-10 (DNA-directed RNA polymerases I, II, and III subunit RPABC5)
- rpb-11 (putative DNA-directed RNA polymerase II subunit RPB11)
- rpb-12 (DNA-directed RNA polymerases I, II, and III subunit RPABC4)
- rpb-2 (DNA-directed RNA polymerase II subunit RPB2)
- rpb-3 (DNA-directed RNA polymerase RpoA/D/Rpb3-type domain-containing protein)
- rpb-4 (RNA polymerase Rpb4/RPC9 core domain-containing protein)
- rpb-5 (DNA-directed RNA polymerases I, II, and III subunit RPABC1)
- rpb-6 (putative DNA-directed RNA polymerases I, II, and III subunit RPABC2)
- rpb-7 (DNA-directed RNA polymerase II subunit RPB7)
- rpb-8 (putative DNA-directed RNA polymerases I, II, and III subunit RPABC3)
- rpb-9 (DNA-directed RNA polymerase II subunit rpb-9)
- rpc-1 (DNA-directed RNA polymerase subunit)
- rpc-11 (DNA-directed RNA polymerase subunit;TFIIS-type domain-containing protein)
- rpc-2 (DNA-directed RNA polymerase subunit beta)
- rpc-25 (DNA-directed RNA polymerase III subunit RPC8)
- rpoa-1 (DNA-directed RNA polymerase I subunit RPA1;DNA-directed RNA polymerase subunit)
- rpoa-12 (DNA-directed RNA polymerase subunit)
- rpoa-2 (DNA-directed RNA polymerase I subunit RPA2 homolog)
- W06E11.1 (RNB domain-containing protein)
- W09C3.4 (putative DNA-directed RNA polymerase III subunit RPC6)
- Y47G6A.9 (DNA-directed RNA polymerase III subunit)
